Relations of Homo sapiens ACVR1 in MSigDB transcription factor motif sets, through Pathway Commons

ACVR1 has its expression controlled by CEBPA; FOXA1; FOXO4; GATA1; IL10; KLF12; MAZ; MYOD1; NF1; PAX4; PITX2; POU1F1; REPIN1; SMAD3; SRF; TAL1; TCF12; TCF3; TFAP4; TGIF1; ZBTB18.